cerebellar ataxia;
Homo sapiens, Harmonizome dataset GAD Gene-Disease Associations

A cerebellar disease characterized by ataxia originating in the cerebellum. (Human Disease Ontology, DOID_0050753)

Set type: disease
Association: gene-disease associations curated from genetic association studies
Measurement: genetic association by data aggregation from genome-wide association and other genetic association studies

Genes (10):
ATXN1 ATXN10 ATXN2 ATXN3 ATXN7 ATXN8 CACNA1A FXN PPP2R2B TBP
